Gene set: HCC827 Nuclear N1 30609389
Species: Homo sapiens
Database: Enrichr library SubCell BarCode
Set type: proteins located in a subcellular compartment
Resource: http://www.subcellbarcode.org/

Genes (663):
ZNF746 TENT2 ZNF133 MSL1 NSUN2 ZNF578 ZSCAN30 ZNF594 LARP1 DCAF4 RPP25 RPL4 AHDC1 SETX ZFAT EME1 POLR1G HNRNPAB RPS3A NCBP1 APTX EIF3E ZNF805 REST RPL37A
ZNF136 TASP1 ZCCHC17 ZNF787 ZNF878 RECQL4 ZRSR2 ZNF771 NUFIP1 MKRN1 ZFP37 OASL PHF12 RPL30 RMND5B MSL3 ZNF335 ILF2 ZNF777 ZBTB21 ATXN7 RPS15 FAM111A DDX55 IBTK
APOBEC3D RPS4X ZNF281 THOC5 ZCCHC4 ZNF875 SUDS3 C11ORF48 HNRNPA0 RPS18 RIOX2 BRMS1L FAM32A CMAS FXR1 ZNF114 ZNF593 RESF1 NSD1 G3BP2 PURB TSPYL1 RBIS CHI3L1 CMSS1
DROSHA GLI4 ZNF134 CDK8 RPS15A CKAP2L ZNF765 RFC2 MED31 GPATCH4 METTL16 ZNF324B MED24 RPL36AL POLR1E RPL10 HOXB8 RPS12 ZMAT5 ZNF304 ZNF112 DHX57 KIF20B NFX1 RPL13
CAPRIN1 MPHOSPH6 UBR5 ZNF607 SRPK1 RPL32 RPL37 ZNF407 ZBED6 RPL19 PARP4 PLAGL2 SPATS2 PRRC2A ZNF623 TMPRSS6 SUPT20H PGBD2 NUSAP1 ZBTB41 KMT2C ZNF169 ZNF250 CCDC9 PRRC2B
RPS5 RBAK GEMIN8 RPS26 BUD23 RPS19 RPL24 ZNF626 PRPF4 MUS81 ZNF749 SDAD1 ZBTB7A EPC1 ZNF121 ZNF12 BBX MUTYH ZNF276 ADARB1 FAM120A ZNF768 RPS29 ZNF266 FAM193B
MED12 EIF3F RPS13 TRIM56 ZNF468 SCMH1 HELZ RSBN1L SRSF1 ICE1 ZNF282 KIAA1328 PHF20 DGCR8 DHX29 RPP30 XRCC5 YTHDF1 ZNF93 RPL14 ZMYND19 ZNF773 ZNF500 USP39 PTBP1
PLRG1 RPL35 EXOSC6 ZNF486 RPL13A ATP6V1G2 SSX2IP RFC3 PRR3 YBX1 MED7 THAP4 LYAR RPL3 RNF2 RBMS1 UBA52 ZNF483 CELF1 THAP9 ZNF837 ZRANB3 NSUN5 LSM14B COL5A2
ZNF23 APOBEC3F ZNF776 HNRNPUL1 NKAP EZH1 EIF2AK2 RPS7 ZNF358 STAU2 ZNF268 ZNF346 HJURP ZNF17 POLR3A KIN RPS11 TOP3B SRSF5 TUT7 RPS10 ZNF567 DUSP11 RECQL5 LIAT1
DCP2 SLPI ZNF624 ZNF823 MIDEAS RPL34 G3BP1 LARP4B ZNF649 ZBTB11 CBX7 POLR3E DICER1 SECISBP2L RASGRP1 RPS8 ZNF69 SLC32A1 ZNF563 TARBP2 CHD3 TRIP12 ZNF142 AGO2 RPS27A
SRP14 RPL36 MED23 SGO2 BARD1 TOE1 SRPK2 MSI1 FAM204A ZNF496 RPP25L IGF2BP3 PHF6 SNRNP200 NUCLEOLIN ZNF611 FAU ZKSCAN4 KIF18A RBM47 AGO1 ZCRB1 EXOSC7 TICRR CRAMP1
ZC3HAV1 ZNF48 INTS6 ZNF100 ZNF569 RBMX2 ESCO2 ZNF770 FRG1 BAP1 GRWD1 POP1 SRSF6 RPLP0 CCDC9B EXOSC2 MORF4L2 THAP11 CHLSN ZNF605 MCPH1 ZNF628 DIMT1 BDP1 ZNF850
DCAF12 YTHDC2 L1CAM LSM11 RAB11FIP5 RBMS3 POP7 ZNHIT6 TDRD3 MSI2 ZNF90 ZNF526 ZNF587 C8orf33 COIL TADA2B ZMAT3 RPL29 ZNF275 FIZ1 EXOSC5 JARID2 ZNF77 PABPC4L RPL8
HNRNPM TAF6L PRPF19 ZNF799 PRPF31 TAF1B PRKRA EIF3L SNRNP48 ZNF432 RPL27A RPL12 ZNF385A MED16 WRN ZFC3H1 TOP1 CDC5L ZNF652 RPS3 ZNF14 IGF2BP1 ATXN7L2 RNF39 IZUMO1
TRMT61A ZNF28 PCGF2 ZNF564 RPS25 ZNF85 UIMC1 SRSF4 ZC3H7B MDK NCBP2 ZNF551 CCNG2 ZNF606 INTS2 GEMIN2 FAM111B PURA RPP38 SUPT3H DHX36 KLF4 DDX3X ZNF670 CTCF
WDR76 RPL18 ERI1 ZNF273 ZNF33A ZNF146 ZNF664 SENP5 ZNF430 NAF1 ZNF672 ZNF398 ATXN7L3 ZSCAN31 ZNF629 RPL18A ZNF544 ZNF320 NOL12 CIRBP HNRNPD TRMT6 SYNCRIP MED13 SIRT7
YBX3 ZNF189 UPF3B DDX20 RPL11 RPS23 ZCCHC3 POP4 ZNF696 ZNF667 ZNF417 ZNF329 RPL7A NPM3 CAPRIN2 ZNF124 ZNF141 MED14 POLR3D ZNF525 WDR24 KAT2B ZNF341 ZBTB24 ZNF692
PABPC1 RPL15 CELF2 POP5 ZC3H8 CENATAC ZNF808 RC3H2 ZNF7 PYM1 DNTTIP1 KDM2B ZNF30 GZF1 RNF10 GON4L RPS20 ZNF816 ZNF550 GLYR1 ZNF440 ZNF574 SAP30L SART3 ZNF317
ALDH16A1 ZNF592 SIN3A ZCCHC8 STAU1 PRPF6 ZXDC ZNF16 ZSCAN21 SRSF3 MAP7 SHPRH PDCD7 EIF3C TAF5L KLF10 MVP CBX4 TAF1D WDR5 ZNF70 ZIK1 RAB11FIP1 ZNF549 EXOSC3
THRAP3 NUAK1 ERCC6 RPL22L1 TERF2 ZNF354A RBM11 ZNF510 BCAS2 MBD4 EXOSC8 PUM2 SART1 ZFP90 ICE2 INO80B C1orf35 RPL5 RPL23A FZR1 UPF3A RPL35A EXOSC9 CBX6 RPL6
ZNF627 ELOA TADA1 RPS2 RFC5 CDC27 APOBEC3C DYRK2 ZNF668 TEP1 ZNF324 IGHMBP2 NPM1 DERA ZNF699 RPL9 EXOSC4 SCG2 ZNF394 SINHCAF THAP12 NOSTRIN ZNF267 ZNF66 TRRAP
SPATS2L PABPC1L TSPYL5 ABRAXAS1 TNRC6A ZNF485 ZNF107 GATAD1 IQCE DHX37 MYNN RPL3L RBM10 WDR25 ZNF689 FMR1 RPL31 ZNF587B FXR2 POLR3B PABPC4 NMNAT1 EP400 ZNF71 RPL27
DDX5 HNRNPU ALKBH2 ZNF484 ZNF418 CDK13 SS18L2 MCRS1 TERF1 ZNF226 PRDM15 EXOSC10 RFC1 ZC3H6 ZNF343 RPS16 TAF1A MED13L RSBN1 ZNF562 TRMT1L RPS6 ING1 ZFP64 RPS14
ERH ZNF22 TAF1C ZNF337 ZFP3 AGO3 RPP40 ZNF92 RBM3 ZBTB6 SECISBP2 PRPF3 ZNF530 RPL21 ING2 NPAT NOP9 DDX23 ZNF543 RBM7 MTHFSD EPC2 ZNF736 XRCC6 RPLP2
RPL28 YBX2 CHD6 ZSCAN29 CASC3 ZNF700 EIF3A THAP7 PCED1B ZNF205 RPS28 ZNF584 ZNF707 PHC2 SLX4IP FAM120C SRBD1 SAP130 PRRC2C MOV10 HELZ2 RFC4 MTREX BLM HERC5
TRMT2A ZNF586 ZNF791 ZNF675 RPL7 C19orf53 ZNF101 ILF3 RPS24 FBXW4 RPL10A BUD13 DDX60L ZNF800 RPL26 ZNF302 ZNF274 RC3H1 H1-10 SPTY2D1 TADA3 RBMS2 RPL22 RNPC3 EXOSC1
PRPF8 RBM42 ZC3H4 ZNF561 PATZ1 IGF2BP2 ZNF264 GIN1 ZNF614 ZNHIT3 THOC6 SP2 TXNL4A
